Therapeutic Target Database, clinical trial target

Drugs by highest clinical status
Phase 3: Bucelipase alfa (modulator)
Phase 1/2: Taurocholic Acid (inhibitor)
Terminated: CVT-1 (modulator)
Investigative: TgBSSL (modulator); PMID24556381C10l (inhibitor); PMID24556381C10f (inhibitor)

Function: Catalyzes fat and vitamin absorption. Acts in concert with pancreatic lipase and colipase for the complete digestion of dietary triglycerides.
EC number: EC 3.1.1.13
Class: Carboxylic ester hydrolase
Synonyms: Pancreatic lysophospholipase; Pancreatic cholesterol esterase; Cholesterol esterase; Carboxyl ester lipase; CEL; Bile-salt-stimulated lipase; BSSL; BAL
Gene: CEL
Target: Bile-salt-activated lipase (CEL)
